Gene set: WP_SICKLE_CELL_DISEASE
Species: Homo sapiens
Database: MSigDB 2026.2.Hs, WikiPathways
Description: Sickle cell disease
Exact source: WP5604

Members (6):
- TLR4 (toll like receptor 4)
- HBB (hemoglobin subunit beta)
- IL1B (interleukin 1 beta)
- IL18 (interleukin 18)
- HBA1 (hemoglobin subunit alpha 1)
- HBA2 (hemoglobin subunit alpha 2)
